# neurodevelopmental disorder with dysmorphic facies and behavioral abnormalities

Organism: Caenorhabditis elegans
Source: Alliance of Genome Resources disease annotations
Evidence codes: IEA electronic annotation

An autosomal dominant intellectual developmental disorder that has material basis in heterozygous mutation in the SRSF1 gene on chromosome 17q22.

Associated genes (1):
- rsp-3 (putative splicing factor, arginine/serine-rich 3): implicated via orthology, IEA based on SRSF1 (Hsa)

Identifier: DOID:0070513
Synonyms: NEDFBA
Parent terms: is a autosomal dominant intellectual developmental disorder
